Organism: Homo sapiens
Source: miEAA, miRBase Seed family mature

microRNAs (1):
hsa-miR-4720-3p

microRNA set: GCUUAAG
